LTF
Homo sapiens, miEAA, miRTarBase mature

microRNAs (18):
hsa-miR-4778-5p, hsa-miR-6809-3p, hsa-miR-6728-3p, hsa-miR-7110-3p, hsa-miR-3664-5p, hsa-miR-6817-3p, hsa-miR-6837-3p, hsa-miR-4743-3p, hsa-miR-214-3p, hsa-miR-6740-3p, hsa-miR-4768-5p, hsa-miR-3191-5p, hsa-miR-412-3p, hsa-miR-6754-3p, hsa-miR-6833-3p, hsa-miR-6845-3p, hsa-miR-942-5p, hsa-miR-6873-3p
